Compound: PD016298
Species: Homo sapiens
Database: Probes & Drugs

Targets (15):
- HTR5BP (5-hydroxytryptamine receptor 5B, pseudogene): biochemical pActivity 4.93
- HTR5A (5-hydroxytryptamine receptor 5A): biochemical pActivity 4.93
- HTR3A (5-hydroxytryptamine receptor 3A): biochemical pActivity 4.93
- HTR1F (5-hydroxytryptamine receptor 1F): biochemical pActivity 4.93
- HTR6 (5-hydroxytryptamine receptor 6): biochemical pActivity 4.93
- PRSS1 (serine protease 1): biochemical pActivity 4.49
- HTR1B (5-hydroxytryptamine receptor 1B): biochemical pActivity 4.93
- HTR2C (5-hydroxytryptamine receptor 2C): biochemical pActivity 4.93
- HTR4 (5-hydroxytryptamine receptor 4): biochemical pActivity 4.93
- HTR2B (5-hydroxytryptamine receptor 2B): biochemical pActivity 4.93
- HTR2A (5-hydroxytryptamine receptor 2A): biochemical pActivity 4.93
- HTR3B (5-hydroxytryptamine receptor 3B): biochemical pActivity 4.93
- HTR1A (5-hydroxytryptamine receptor 1A): biochemical pActivity 4.93
- HTR1D (5-hydroxytryptamine receptor 1D): biochemical pActivity 4.93
- HTR7 (5-hydroxytryptamine receptor 7): biochemical pActivity 4.93
